# acral self-healing collodion baby

Organism: Homo sapiens
Source: GenCC gene-disease validity submissions

Genes (1):
- TGM1 (transglutaminase 1): supportive (autosomal recessive, Orphanet) PMID:19500103

Identifier: MONDO:0017268
